Disease: thrombosis
Species: Homo sapiens
Database: Alliance of Genome Resources disease annotations
Description: A vascular disease caused by the formation of a blood clot inside a blood vessel, obstructing the flow of blood through the circulatory system.
Identifier: DOID:0060903
Synonyms: Blood Clot; Blood Clots; Thromboses; Thrombus
Parent terms: is a vascular disease; is a Embolism and Thrombosis
Child terms with annotated genes: heparin cofactor II deficiency (1); coronary thrombosis (1); Venous Thrombosis (24); Intracranial Embolism and Thrombosis (4)
Evidence codes: IAGP association of genotype and phenotype; IDA direct assay; IEA electronic annotation; IEP expression pattern; IMP mutant phenotype

Associated genes (64):
- MMP2 (matrix metallopeptidase 2): implicated via orthology, IEA based on Mmp2 (Rno)
- XDH (xanthine dehydrogenase): implicated via orthology, IEA based on Xdh (Rno)
- HIF1A (hypoxia inducible factor 1 subunit alpha): marker via orthology, IEA based on Hif1a (Rno)
- HP (haptoglobin): marker, IEP PMID:17203959
- PECAM1 (platelet and endothelial cell adhesion molecule 1): implicated, IAGP PMID:25846278
- PF4 (platelet factor 4): marker, IEP PMID:32347511
- F7 (coagulation factor VII): implicated via orthology, IEA based on F7 (Rno) | implicated, IDA PMID:11167855
- FGB (fibrinogen beta chain): implicated, IAGP PMID:17469143
- FN1 (fibronectin 1): implicated via orthology, IEA based on Fn1 (Rno)
- CXCL6 (C-X-C motif chemokine ligand 6): marker via orthology, IEA based on Cxcl6 (Rno)
- IL18 (interleukin 18): marker via orthology, IEA based on Il18 (Rno)
- IL1B (interleukin 1 beta): marker via orthology, IEA based on Il1b (Rno)
- PIK3CB (phosphatidylinositol-4,5-bisphosphate 3-kinase catalytic subunit beta): implicated via orthology, IEA based on Pik3cb (Rno)
- F11 (coagulation factor XI): implicated, IAGP PMID:19583818; IAGP PMID:22633531 | marker, IEP PMID:10706899
- IL1RN (interleukin 1 receptor antagonist): implicated, IAGP PMID:17413037
- PPBP (pro-platelet basic protein): marker, IEP PMID:32347511
- F12 (coagulation factor XII): implicated, IAGP PMID:15116249; IAGP PMID:20141580
- MMP1 (matrix metallopeptidase 1): implicated, IAGP PMID:20616161
- SERPINA5 (serpin family A member 5): marker, IEP PMID:12139754
- HRG (histidine rich glycoprotein): implicated, IAGP PMID:9414276
- MBL2 (mannose binding lectin 2): implicated, IMP PMID:25482922
- ITGAM (integrin subunit alpha M): marker, IEP PMID:26411420
- IL1A (interleukin 1 alpha): marker via orthology, IEA based on Il1a (Rno)
- P2RY12 (purinergic receptor P2Y12): implicated via orthology, IEA based on P2ry12 (Rno)
- COMT (catechol-O-methyltransferase): implicated, IAGP PMID:18064318
- TBXAS1 (thromboxane A synthase 1): implicated via orthology, IEA based on Tbxas1 (Rno)
- VTN (vitronectin): implicated, IDA PMID:15069014
- PLAU (plasminogen activator, urokinase): marker via orthology, IEA based on Plau (Rno)
- CXCL5 (C-X-C motif chemokine ligand 5): marker via orthology, IEA based on Cxcl6 (Rno)
- TBXA2R (thromboxane A2 receptor): implicated via orthology, IEA based on Tbxa2r (Rno)
- F5 (coagulation factor V): implicated, IAGP PMID:16549134; IAGP PMID:22707612; IAGP PMID:8948311; 2 more
- F13A1 (coagulation factor XIII A chain): implicated, IAGP PMID:9920839; IAGP PMID:12358922
- SERPINC1 (serpin family C member 1): implicated via orthology, IEA based on Serpinc1 (Rno) | implicated, IAGP PMID:12595305; IAGP PMID:23932013
- JAK2 (Janus kinase 2): implicated via orthology, IEA based on Jak2 (Rno) | implicated, IAGP PMID:22467227; IAGP PMID:17059429; IAGP PMID:23845539
- NOS3 (nitric oxide synthase 3): implicated, IAGP PMID:23922896
- C5AR1 (complement C5a receptor 1): implicated via orthology, IEA based on C5ar1 (Rno)
- PROS1 (protein S): implicated, IAGP PMID:9424998
- SERPINE1 (serpin family E member 1): implicated, IAGP PMID:17469143; IAGP PMID:14653439 | marker via orthology, IEA based on Serpine1 (Rno) | marker, IEP PMID:7495343
- APOH (apolipoprotein H): implicated via orthology, IEA based on Apoh (Rno)
- CD40LG (CD40 ligand): marker, IEP PMID:15306157 | implicated via orthology, IEA based on Cd40lg (Rno)
- HABP2 (hyaluronan binding protein 2): implicated, IAGP PMID:22421107
- FCGR2A (Fc gamma receptor IIa): implicated, IMP PMID:18983497; IMP PMID:20585032
- ITGA2 (integrin subunit alpha 2): implicated, IDA PMID:14563646; IAGP PMID:12412731
- TFPI (tissue factor pathway inhibitor): marker, IEP PMID:18600090 | implicated, IDA PMID:12560220
- GSN (gelsolin): implicated, IMP PMID:31002695
- F3 (coagulation factor III, tissue factor): marker, IEP PMID:9153543 | marker via orthology, IEA based on F3 (Rno)
- IL10 (interleukin 10): implicated, IAGP PMID:16807647
- VWF (von Willebrand factor): implicated via orthology, IEA based on Vwf (Rno)
- MMP9 (matrix metallopeptidase 9): implicated, IAGP PMID:20616161 | marker via orthology, IEA based on Mmp9 (Rno)
- ITGB3 (integrin subunit beta 3): implicated, IAGP PMID:21813062
- ACE2 (angiotensin converting enzyme 2): implicated via orthology, IEA based on Ace2 (Rno)
- ADAMTS13 (ADAM metallopeptidase with thrombospondin type 1 motif 13): implicated via orthology, IEA based on Adamts13 (Rno)
- FGA (fibrinogen alpha chain): implicated, IAGP PMID:22353194 | marker via orthology, IEA based on Fga (Rno)
- GP6 (glycoprotein VI platelet): implicated via orthology, IEA based on Gp6 (Rno) | marker, IEP PMID:25253166
- F2 (coagulation factor II, thrombin): marker via orthology, IEA based on F2 (Rno) | implicated, IAGP PMID:21070754; IAGP PMID:9409269
- SERPINF1 (serpin family F member 1): implicated, IDA PMID:17850801
- MTHFR (methylenetetrahydrofolate reductase): implicated, IAGP PMID:10929044; IAGP PMID:22707612
- PROC (protein C, inactivator of coagulation factors Va and VIIIa): implicated, IDA PMID:8073406; IAGP PMID:15114590; IAGP PMID:22545135; 2 more | marker, IEP PMID:10936861
- CCL2 (C-C motif chemokine ligand 2): marker, IEP PMID:16273763 | marker via orthology, IEA based on Ccl2 (Rno)
- IL6 (interleukin 6): marker via orthology, IEA based on Il6 (Rno)
- PLAT (plasminogen activator, tissue type): implicated, IDA PMID:14630788; IDA PMID:24806322
- F8 (coagulation factor VIII): implicated, IDA PMID:15634269
- VCAM1 (vascular cell adhesion molecule 1): marker via orthology, IEA based on Vcam1 (Rno)
- MMP3 (matrix metallopeptidase 3): implicated, IAGP PMID:20616161 | marker via orthology, IEA based on Mmp3 (Rno)

Shown not to apply (6):
- MTHFR : not implicated, IAGP PMID:10780318; IAGP PMID:10792297; IAGP PMID:12442281
- F2 : not implicated, IAGP PMID:12632020
- JAK2 : not implicated, IAGP PMID:23845539
- FCGR2A : not implicated, IAGP PMID:9002937
- ITGA2 : not implicated, IAGP PMID:16380674
- SERPINE1 : not implicated, IAGP PMID:12632020

Further genes annotated to more specific terms (17):
- APOA1 (apolipoprotein A1)
- KCNJ10 (potassium inwardly rectifying channel subfamily J member 10)
- PON1 (paraoxonase 1)
- VEGFB (vascular endothelial growth factor B)
- AQP4 (aquaporin 4)
- SERPIND1 (serpin family D member 1)
- THBD (thrombomodulin)
- AQP1 (aquaporin 1 (Colton blood group))
- IGF1R (insulin like growth factor 1 receptor)
- GPX3 (glutathione peroxidase 3)
- MIR223 (microRNA 223)
- KL (klotho)
- NRP1 (neuropilin 1)
- VEGFA (vascular endothelial growth factor A)
- CRP (C-reactive protein)
- HLA-B (major histocompatibility complex, class I, B)
- FGF2 (fibroblast growth factor 2)
